Organism: Homo sapiens
Source: Enrichr library ARCHS4 IDG Coexp
Set type: genes whose expression correlates most with the named gene across public RNA-seq samples
Resource: http://amp.pharm.mssm.edu/archs4

Genes (299):
ABCA2, ABR, AC111155.1, AC138969.4, ACSL6, ADAM11, ADAM22, ADCY1, ADGRB2, ADGRL1, AGAP1, AGAP2, AK5, ANK2, ANKRD24, APBA1, APBB1, APLP1, ARHGDIG, ARHGEF4, ARHGEF9, ARNT2, ASPNAT, ATP1A3, ATP1B2,
ATP2B2, ATP2B3, ATP6V0A1, ATP8A2, ATP9A, B3GAT1, BRSK1, BRSK2, BSN, CA11, CABP1, CACNA1A, CACNG3, CADM2, CADM3, CALM1, CALM3, CALN1, CALY, CAMK2A, CAMK2B, CAMKK1, CAMKK2, CAMTA2, CASKIN1,
CBX7, CCDC92, CCK, CDH22, CDK5R2, CEND1, CHD5, CHN1, CHRM1, CIC, CLEC2L, CLIP3, CLSTN1, CLSTN3, CNKSR2, CNTNAP1, CPLX1, CPLX2, CPNE6, CREG2, CRTC1, CTC-471F3.5, CTNND2, DCLK1, DDN,
DIRAS1, DIRAS2, DLG2, DLG4, DLGAP1, DLGAP3, DNAJB2, DNAJC25-GNG10, DNAJC6, DNM1, DOC2A, DOCK3, DTX4, ENO2, EPB41L1, FAIM2, FAM131B, FAM163B, FAM168A, FBXO41, FBXO44, FXYD7, GABBR1, GABRA1, GABRD,
GAL3ST4, GALNT17, GAS7, GDI1, GNAO1, GNG7, GOLGA7B, GPR162, GPR37L1, GRAMD4P3, GREB1L, GRIN1, GRIN2A, GRIN2C, GRM5, HAPLN4, HCN2, HECTD4, HPCA, HPCAL4, HRH3, HSPA12A, IDS, INPP4A, IQSEC1,
IQSEC3, JPH3, JPH4, KALRN, KBTBD11, KCNA1, KCNA2, KCNAB2, KCNB1, KCNC2, KCNC3, KCNH1, KCNH3, KCNJ4, KCNJ9, KCNQ2, KCNS1, KCNT1, KIAA1549L, KIF1A, KIF1B, KIF3C, KIF5A, KNDC1, LGI3,
LMTK1, LMTK3, LONRF2, LRTM2, LYNX1, MAP1A, MAP3K10, MAPK8IP1, MAPK8IP2, MAPK8IP3, MAPRE3, MAPT, MCF2L, MGAT5B, MTURN, MYO5A, NAPB, NCDN, NCS1, NDRG4, NFASC, NGEF, NKAIN4, NLRP1, NMNAT2,
NPTXR, NRGN, NRXN2, NRXN3, NYAP1, OLFM1, OPCML, PACSIN1, PAQR8, PCDHGC5, PDZD4, PEX5L, PGBD5, PHACTR3, PHF24, PHYHIP, PI4KA, PIANP, PIP5K1C, PITPNM2, PITPNM3, PKD1, PLEKHB1, PNMA3, PNMA8B,
PPFIA4, PPP2R2C, PPP3R1, PRKAR1B, PRKCB, PRKCE, PRKCG, PRKCZ, PRR36, PRRT1, PRRT2, PSD, PSD3, PTK2B, RAB11FIP4, RAB3A, RAB6B, RAP1GAP, RAPGEF4, RASGRF1, RBFOX1, RIMS3, RP11-110J1.2, RP5-1187M17.10, RPH3A,
RPRML, RUNDC3A, SCAMP5, SCN2A, SCN2B, SCN3B, SCN4B, SCN8A, SEPTIN3, SEPTIN4, SEPTIN5, SH3GL2, SHC3, SLC12A5, SLC17A7, SLC1A2, SLC22A17, SLC24A2, SLC25A23, SLC25A27, SLC6A17, SLC6A7, SLC8A2, SMIM10L2A, SNAP25,
SNAP91, SNCB, SNN, SNPH, SNRPFP1, SPARCL1, SPIB, SPOCK2, SPTAN1, SPTBN4, SRCIN1, STMN3, STX1B, STXBP1, SULT4A1, SV2A, SV2B, SYN1, SYN2, SYNGR1, SYNGR3, SYNJ1, SYP, SYT1, SYT11,
SYT2, TAFA5, THRA, TLE5, TMEM130, TMEM151A, TMEM151B, TMEM179, TMEM59L, TMOD2, TPPP, TTBK1, TUBB4A, UNC13A, UNC5A, VAMP1, VAMP2, VSNL1, VXN, WBP2, WHRN, YWHAH, ZNF205, ZNF365

Gene list: CAMK1D IDG kinase ARCHS4 coexpression
